microRNA: mmu-miR-203-5p
Species: Mus musculus
Database: DIANA-TarBase v9

Targets supported by HITS-CLIP (7):
- Gimap7 (GTPase, IMAP family member 7)
- Ints8 (integrator complex subunit 8)
- Ksr1 (kinase suppressor of ras 1)
- Macf1 (microtubule-actin crosslinking factor 1)
- Noc3l (NOC3 like DNA replication regulator)
- Tfrc (transferrin receptor)
- Trp53inp1 (transformation related protein 53 inducible nuclear protein 1)
